Organism: Homo sapiens
Source: Harmonizome dataset HPO Gene-Disease Associations
Set type: phenotype
Association: gene-phenotype associations by mapping disease genes to disease phenotypes
Measurement: association by data aggregation

Genes (28):
- ABCC8 (ATP binding cassette subfamily C member 8)
- ACAT1 (acetyl-CoA acetyltransferase 1)
- ACSF3 (acyl-CoA synthetase family member 3)
- BCKDHA (branched chain keto acid dehydrogenase E1 subunit alpha)
- BCKDHB (branched chain keto acid dehydrogenase E1 subunit beta)
- BTD (biotinidase)
- CA5A (carbonic anhydrase 5A)
- CYC1 (cytochrome c1)
- DBT (dihydrolipoamide branched chain transacylase E2)
- FBP1 (fructose-bisphosphatase 1)
- GCDH (glutaryl-CoA dehydrogenase)
- GCK (glucokinase)
- GK (glycerol kinase)
- GYS2 (glycogen synthase 2)
- INS (insulin)
- INSR (insulin receptor)
- IVD (isovaleryl-CoA dehydrogenase)
- KCNJ11 (potassium inwardly rectifying channel subfamily J member 11)
- MCCC2 (methylcrotonyl-CoA carboxylase subunit 2)
- MLYCD (malonyl-CoA decarboxylase)
- MMAA (metabolism of cobalamin associated A)
- MMAB (metabolism of cobalamin associated B)
- MMUT (methylmalonyl-CoA mutase)
- OXCT1 (3-oxoacid CoA-transferase 1)
- PAX4 (paired box 4)
- PHKA2 (phosphorylase kinase regulatory subunit alpha 2)
- PHKG2 (phosphorylase kinase catalytic subunit gamma 2)
- SLC37A4 (solute carrier family 37 member 4)

Gene set: ketosis
Presence of elevated levels of ketone bodies in the body. (Human Phenotype Ontology, HP_0001946)
Link: http://compbio.charite.de/hpoweb/showterm?id=HP:0001946
